OMIM Gene-Disease Associations
Organism: Homo sapiens
Source: Harmonizome
Disease- or phenotype-causing gene mutations for heritable human diseases or phenotypes curated from biomedical publications

seizures, benign familial infantile, 3: SCN2A
hermansky-pudlak syndrome 8: BLOC1S3
atelosteogenesis, type iii: FLNB
  Atelosteogenesis III (AOIII) is a skeletal dysplasia characterized by short limbs dysmorphic facies and diagnostic radiographic findings. (Orphanet Rare Disease Ontology, Orphanet_56305)
{transcription of plasminogen activator inhibitor, modulator of}: SERPINE1
neutropenia, nonimmune chronic idiopathic, of adults: GFI1
{?bladder cancer susceptibility}: TACC3
metatropic dysplasia: TRPV4
  Metatropic dysplasia (MTD) is a rare spondyloepimetaphyseal dysplasia characterized by a long trunk and short limbs in infancy followed by severe and progressive kyphoscoliosis causing a reversal in proportions during childhood (short trunk and long limbs) and a final short stature in adulthood. (Orphanet Rare Disease Ontology, Orphanet_2635)
hypotrichosis 4: HR
amyotrophic lateral sclerosis 4, juvenile: SETX
  A type of ALS with juvenile onset caused_by mutation located_in senataxin gene (SETX) located_in chromosome 9. (Human Disease Ontology, DOID_0060196)
microcephaly 7, primary, autosomal recessive: STIL
avascular necrosis of the femoral head: COL2A1
gastric cancer, familial diffuse, with or without cleft lip and/or palate: CDH1
diabetes mellitus, transient neonatal, 1: ZFP57
leber congenital amaurosis 15: TULP1
hyperchylomicronemia, late-onset: APOA5
hypomyelination, global cerebral: SLC25A12
?cardiomyopathy, dilated, 1aa: ACTN2
esophageal cancer, somatic: TGFBR2
epiphyseal dysplasia, multiple 1: COMP
{high density lipoprotein cholesterol level qtl 7}: EDN1
anterior segment mesenchymal dysgenesis: FOXE3, PITX3
goiter, multinodular, 2: MNG2
{porphyria cutanea tarda, susceptibility to}: HFE
choroideremia, deafness, and mental retardation: DELXQ21
tumoral calcinosis, hyperphosphatemic, familial: FGF23, GALNT3
myopathy, distal, tateyama type: CAV3
granulomatous disease, chronic, autosomal recessive, cytochrome b-positive, type iii: NCF4
ciliary dyskinesia, primary, 10: DNAAF2
dopamine receptor d2, reduced brain density of: ANKK1
epileptic encephalopathy, early infantile, 4: STXBP1
